Relations of Homo sapiens IFNK in MSigDB transcription factor motif sets, through Pathway Commons

IFNK has its expression controlled by NF1; ZEB1.